regulation of nitric oxide biosynthetic process (GO:0045428)
Homo sapiens, miEAA, GO Annotations indirect mature

microRNAs (206):
hsa-miR-101-3p, hsa-miR-101-5p, hsa-miR-106a-5p, hsa-miR-106b-5p, hsa-miR-1178-5p, hsa-miR-1197, hsa-miR-1207-5p, hsa-miR-122-5p, hsa-miR-124-3p, hsa-miR-1245a, hsa-miR-1251-5p, hsa-miR-125a-5p, hsa-miR-125b-2-3p, hsa-miR-125b-5p, hsa-miR-1262, hsa-miR-1276, hsa-miR-1287-3p, hsa-miR-1293, hsa-miR-1343-5p, hsa-miR-135a-5p, hsa-miR-136-5p, hsa-miR-138-2-3p, hsa-miR-140-5p, hsa-miR-141-5p, hsa-miR-142-3p,
hsa-miR-142-5p, hsa-miR-144-3p, hsa-miR-146a-5p, hsa-miR-155-5p, hsa-miR-16-1-3p, hsa-miR-16-5p, hsa-miR-17-5p, hsa-miR-181a-2-3p, hsa-miR-183-3p, hsa-miR-1914-3p, hsa-miR-192-5p, hsa-miR-194-5p, hsa-miR-195-5p, hsa-miR-203b-5p, hsa-miR-204-5p, hsa-miR-20a-5p, hsa-miR-20b-5p, hsa-miR-21-5p, hsa-miR-2110, hsa-miR-2115-3p, hsa-miR-216a-5p, hsa-miR-224-5p, hsa-miR-2355-5p, hsa-miR-28-5p, hsa-miR-296-3p,
hsa-miR-300, hsa-miR-30c-5p, hsa-miR-3139, hsa-miR-3150a-3p, hsa-miR-3151-3p, hsa-miR-3160-3p, hsa-miR-3165, hsa-miR-3175, hsa-miR-3184-5p, hsa-miR-320a-3p, hsa-miR-323a-5p, hsa-miR-329-3p, hsa-miR-335-5p, hsa-miR-361-5p, hsa-miR-3612, hsa-miR-3613-3p, hsa-miR-362-3p, hsa-miR-3622a-3p, hsa-miR-3622b-3p, hsa-miR-3622b-5p, hsa-miR-363-5p, hsa-miR-365a-3p, hsa-miR-365b-3p, hsa-miR-3665, hsa-miR-3686,
hsa-miR-3689d, hsa-miR-369-3p, hsa-miR-3692-3p, hsa-miR-374a-3p, hsa-miR-374a-5p, hsa-miR-374b-5p, hsa-miR-374c-5p, hsa-miR-375-3p, hsa-miR-381-3p, hsa-miR-3934-5p, hsa-miR-3943, hsa-miR-423-5p, hsa-miR-425-3p, hsa-miR-4259, hsa-miR-4260, hsa-miR-4286, hsa-miR-4311, hsa-miR-4323, hsa-miR-4436b-5p, hsa-miR-4457, hsa-miR-4460, hsa-miR-4483, hsa-miR-4509, hsa-miR-450a-2-3p, hsa-miR-4536-5p,
hsa-miR-4688, hsa-miR-4701-3p, hsa-miR-4708-5p, hsa-miR-4710, hsa-miR-4720-3p, hsa-miR-4736, hsa-miR-4744, hsa-miR-4756-3p, hsa-miR-4763-3p, hsa-miR-483-3p, hsa-miR-505-3p, hsa-miR-513b-5p, hsa-miR-5194, hsa-miR-519d-3p, hsa-miR-542-3p, hsa-miR-548a-5p, hsa-miR-548ab, hsa-miR-548ad-5p, hsa-miR-548ae-5p, hsa-miR-548ak, hsa-miR-548am-5p, hsa-miR-548ap-5p, hsa-miR-548aq-5p, hsa-miR-548ar-5p, hsa-miR-548as-3p,
hsa-miR-548as-5p, hsa-miR-548au-5p, hsa-miR-548av-5p, hsa-miR-548ay-5p, hsa-miR-548b-5p, hsa-miR-548bb-5p, hsa-miR-548c-5p, hsa-miR-548d-5p, hsa-miR-548h-5p, hsa-miR-548i, hsa-miR-548j-5p, hsa-miR-548k, hsa-miR-548l, hsa-miR-548o-5p, hsa-miR-548w, hsa-miR-548y, hsa-miR-5572, hsa-miR-5587-5p, hsa-miR-559, hsa-miR-5590-3p, hsa-miR-568, hsa-miR-5684, hsa-miR-5692a, hsa-miR-5692b, hsa-miR-5692c,
hsa-miR-5697, hsa-miR-570-3p, hsa-miR-5700, hsa-miR-574-3p, hsa-miR-576-5p, hsa-miR-582-5p, hsa-miR-583, hsa-miR-586, hsa-miR-6124, hsa-miR-615-3p, hsa-miR-624-3p, hsa-miR-625-3p, hsa-miR-650, hsa-miR-6504-3p, hsa-miR-6509-3p, hsa-miR-651-3p, hsa-miR-6513-3p, hsa-miR-652-3p, hsa-miR-655-3p, hsa-miR-6718-5p, hsa-miR-6730-3p, hsa-miR-6731-3p, hsa-miR-6734-5p, hsa-miR-6736-5p, hsa-miR-6738-5p,
hsa-miR-6741-5p, hsa-miR-6743-5p, hsa-miR-6745, hsa-miR-6756-5p, hsa-miR-6763-5p, hsa-miR-6766-5p, hsa-miR-6768-5p, hsa-miR-6769a-3p, hsa-miR-6777-3p, hsa-miR-6783-5p, hsa-miR-6792-5p, hsa-miR-6799-5p, hsa-miR-6810-5p, hsa-miR-6825-5p, hsa-miR-6851-5p, hsa-miR-6857-5p, hsa-miR-6880-5p, hsa-miR-6888-5p, hsa-miR-708-5p, hsa-miR-7150, hsa-miR-7847-3p, hsa-miR-7854-3p, hsa-miR-7977, hsa-miR-8054, hsa-miR-8071,
hsa-miR-8485, hsa-miR-876-3p, hsa-miR-885-5p, hsa-miR-888-3p, hsa-miR-93-5p, hsa-miR-939-5p
